Organism: Homo sapiens
Source: Harmonizome dataset HMDB Metabolites of Enzymes
Set type: metabolite
Association: protein-metabolite associations by manual literature curation
Measurement: association by literature curation

Genes (34):
- LPL (lipoprotein lipase)
- MOGAT1 (monoacylglycerol O-acyltransferase 1)
- PNLIPRP2 (pancreatic lipase related protein 2 (gene/pseudogene))
- PNLIPRP1 (pancreatic lipase related protein 1)
- LIPA (lipase A, lysosomal acid type)
- CPT1A (carnitine palmitoyltransferase 1A)
- LIPG (lipase G, endothelial type)
- CPT2 (carnitine palmitoyltransferase 2)
- P4HB (prolyl 4-hydroxylase subunit beta)
- APOE (apolipoprotein E)
- MOGAT3 (monoacylglycerol O-acyltransferase 3)
- APOA4 (apolipoprotein A4)
- CD36 (CD36 molecule (CD36 blood group))
- APOB (apolipoprotein B)
- PLB1 (phospholipase B1)
- LIPF (lipase F, gastric type)
- APOC3 (apolipoprotein C3)
- DGAT1 (diacylglycerol O-acyltransferase 1)
- APOA1 (apolipoprotein A1)
- CETP (cholesteryl ester transfer protein)
- LIPC (lipase C, hepatic type)
- APOA5 (apolipoprotein A5)
- PNPLA4 (patatin like domain 4, phospholipase and triacylglycerol lipase)
- MOGAT2 (monoacylglycerol O-acyltransferase 2)
- CES1 (carboxylesterase 1)
- LIPE (lipase E, hormone sensitive type)
- MGLL (monoglyceride lipase)
- PNPLA3 (patatin like domain 3, 1-acylglycerol-3-phosphate O-acyltransferase)
- MTTP (microsomal triglyceride transfer protein)
- SLC27A1 (solute carrier family 27 member 1)
- CEL (carboxyl ester lipase)
- DGAT2 (diacylglycerol O-acyltransferase 2)
- PNLIP (pancreatic lipase)
- CPT1B (carnitine palmitoyltransferase 1B)

Set: TG(18:4(6Z,9Z,12Z,15Z)/18:4(6Z,9Z,12Z,15Z)/18:4(6Z,9Z,12Z,15Z))
Link: http://www.hmdb.ca/metabolites/HMDB55501
